Curated Gene Ontology annotations of one organism
Evidence codes: ISS sequence or structural similarity

NADH dehydrogenase (ubiquinone) activity (molecular function, GO:0008137)
- MT-ND4L (NADH-ubiquinone oxidoreductase chain 4L): enables, ISS

mitochondrial inner membrane (cellular component, GO:0005743)
- MT-CYB (Cytochrome b): located in, ISS
- MT-ND4L: located in, ISS

respiratory chain complex I (cellular component, GO:0045271)
- MT-ND4L: part of, ISS

Organism: Mystacina tuberculata
